Relations of Homo sapiens PDE6G in curated interaction databases, through Pathway Commons

PDE6G interacts with BHLHE40 (IntAct/BioGRID) [PMID 25416956]; DNM2 (BioGRID/HPRD) [PMID 11502744, 12624098]; GNAO1 (HPRD) [PMID 15215290]; GRB2 (IntAct/BioGRID/HPRD) [PMID 12624098, 16357825]; GRK2 (BioGRID/HPRD) [PMID 12624098]; HSPD1 (IntAct) [PMID 16357825]; L3MBTL3 (IntAct/BioGRID) [PMID 25416956]; LRRN2 (HPRD) [PMID 14502124]; MAPK3 (HPRD) [PMID 12624098]; PRKAB2 (IntAct/BioGRID) [PMID 32296183]; SRC (BioGRID/HPRD) [PMID 12624098]; TRIP10 (HPRD) [PMID 14502124].